high density lipoprotein particle mediated signaling
Macaca mulatta, Gene Ontology annotations

The series of molecular signals mediated by the detection of high density lipoprotein particle.

Identifier: GO:0055097
Synonyms: high density lipoprotein mediated signalling; high density lipoprotein particle mediated signal transduction; high density lipoprotein particle-mediated signaling
Parent terms: is a lipoprotein particle mediated signaling; part of cellular response to high density lipoprotein particle stimulus
Aspect: biological process
Evidence codes: IEA electronic annotation

Genes annotated directly (1):
- SCARB1 (scavenger receptor class B member 1): involved in, IEA
